Gene list: ccna2
Organism: Homo sapiens
Source: Harmonizome dataset GeneRIF Biological Term Annotations
Set type: biological term
Association: gene-biological term associations from literature-supported statements describing functions of genes
Measurement: association by literature curation
cyclin A2. The protein encoded by this gene belongs to the highly conserved cyclin family, whose members are characterized by a dramatic periodicity in protein abundance through the cell cycle. Cyclins function as regulators of CDK kinases. Different cyclins exhibit distinct expression and degradation patterns which contribute to the temporal coordination of each mitotic event. In contrast to cyclin A1, which is present only in germ cells, this cyclin is expressed in all tissues tested. This cyclin binds and activates CDC2 or CDK2 kinases, and thus promotes both cell cycle G1/S and G2/M transitions. [provided by RefSeq, Jul 2008] (NCBI Entrez Gene Database, 890)

Genes (5):
CDK2, KDM1A, CCNA2, STAT1, IFNG
